# sterol ester esterase activity

Organism: Bos taurus
Source: Gene Ontology annotations
Aspect: molecular function
Evidence codes: IBA biological aspect of ancestor; IEA electronic annotation; ISS sequence or structural similarity

Catalysis of the reaction: a sterol ester + H2O = a fatty acid + a sterol + H+.

Genes annotated directly (4):
- CEL (carboxyl ester lipase): enables, IEA; ISS; IBA
- LDAH (lipid droplet associated hydrolase): enables, IEA
- LIPE (lipase E, hormone sensitive type): enables, IEA; ISS; IBA
- NCEH1 (neutral cholesterol ester hydrolase 1): enables, IEA

Identifier: GO:0004771
Synonyms: sterol esterase activity
Parent terms: is a lipase activity; is a carboxylic ester hydrolase activity
